Organism: Homo sapiens
Source: ChEA3 tissue library, liver
Content: genes co-expressed with the factor in samples of this tissue

Co-expressed genes (300):
MRPS17P1, AC110926.4, ZNF283, RP11-124D2.7, E2F3P2, ODCP, ZNF713, ZNF554, DRAXIN, ZDHHC24, GAPDHP61, RPS6P20, MORN3, RP11-270M14.1, BCL2L15, MYT1L, RP11-339B9.1, ELOCP33, METTL2B, MTFMT, ZNF556, TECRP1, LRRD1, P2RX5-TAX1BP3, RNF222,
AL353898.1, RP11-570L14.1, ZNF90P3, RPS6P25, HMGB1P39, AP5S1, MGC2752, UBA52P6, ZNF492, ZNF669, RP11-307A17.2, RBM22P2, RP11-566K19.12, POTEKP, PLA2G2C, DIRAS2, WDR31, TSLIG3C, UQCRHL, NME6, TMEM105, CDHR4, SENP3-EIF4A1, METTL2A, ZBTB8A,
RP11-648O15.1, NACA4P, MED18, SLC52A1, AC011933.2, DFFB, AC009967.3, PDZD7, TCF23, ZBTB8B, AP006285.1, AP006285.2, ZNF843, ZNF8, BANF1P3, UBBP4, ZIM3, SFR1, DNAAF10, WFDC8, RP11-681N23.1, IHO1, GDF9, RP11-208P4.1, AC069542.1,
RP11-804M7.1, POLR3K, DIABLO, GAPDHP72, EIF4A1P4, RP5-859M6.1, TBCCD1, PSPN, CIMIP2A, LA16C-3G11.7, AL354828.2, AC012454.4, NACA3P, IZUMO1, ARHGEF39, AC074019.2, PCLAF, VASH2, TSPAN10, NANOG, AL354828.1, AP1S3, NMNAT1, SLC48A1, ACTBP11,
MANSC1, CTC-512J14.7, NOTO, DMC1, TRMT10B, ACTBP2, AC005480.1, PCBD2, NUDT19, ATP5F1EP2, ASB18, HAP1, RPL24P2, SHC1P2, ZNF426, ZNF766, C9orf85, AVL9, TMEM145, POMZP3, PCDH11X, CENPL, CTD-2521M24.4, ACTG1P1, TMEM236,
IGHVII-30-43, GAPDHP2, CMB9-22P13.1, CFAP97D1, ACTG1P9, LRRC57, ZNF665, ACTG1P19, RP11-234B24.6, NOL9, GAPDHP38, RP4-701O16.5, CTD-2192J16.20, RP11-486A14.1, AC073264.10, RP11-408P14.1, ACTG1P20, GAPDHP1, C1orf174, EEF1GP1, TLL2, MRPL48, OR7D2, MRPL42, PRELID1P1,
EXOC6, SLC60A2, TUBBP1, PABIR3, C1orf167, MAP1LC3C, DISP2, ZNF101, RP11-288E14.2, RP13-198D9.4, MORF4L1P1, C3orf49, RP11-229P13.2, HSP90AB2P, AC010886.2, MTBP, ZNF347, XTBD1, ATG10, GAPDHP60, AC018738.2, TERB1, GAPDHP44, ZNF850, NME7,
UQCRFS1P1, TMEM266, RIMS2, ZNF500, FANCF, EXOSC3, GOT2P2, RP11-310N16.1, ERN2, NOS2P3, RPS6KA5, ARHGAP42P4, PCDHA9, IGHVII-20-3, RPL36A-HNRNPH2, ZNF724, ZNF90, ABITRAM, RPS20P10, GAPDHP21, TMEM179B, ISCA2, DOCK8-AS1, RP11-114H7.1, RSPH3,
PHKG1, EIF5AL1, RPL23AP74, RPL12P38, PIGX, ZNF169, MYL10, RP11-401L13.4, SNRPEP2, RP11-372E1.1, B3GNT4, WDR73, RPL5P8, CCDC74BP1, AC073065.3, EEF1B2P4, CTRC, ZNF382, HRH4, RP11-420H19.3, C17orf75, RP11-2I17.1, PSMD10, CFAP74, RP11-531F16.3,
GAPDHP68, ZNF793, RP11-483G21.3, RP11-586D19.1, TECR, CYSTM1, C14orf39, TAF8, DUSP28, CEP76, SLC24A4, TRPM4, C2orf81, CRX, MPV17, CTD-2132N18.3, RP11-356M20.1, MSL3B, RPL29P25, SAG, ZNF620, AC111200.2, TMPRSS12, INGX, AC004953.1,
HOMEZ, ATP1A4, ACTBP9, RP11-809N15.3, CD58, GAPDHP63, QRSL1, FZD3, RP11-390M11.1, ALKBH4, AC007679.1, TBC1D27P, PHLDA2, RP11-378G13.2, GAPDHP65, UBBP1, CALB2, NOSIP, DEGS2, TMEM68, YWHAQP5, TFF1, MED15P9, STEEP1, ZNF483,
LDHAP4, ZNF716, EIF4A1P10, RP5-1106E3.1, LRTOMT, PMCHL1, CINP, HDAC8, ACTG1P11, ACTG1P2, KCNA7, RPL32P29, ZNF99, PAAF1, GPR12, MMACHC, RP11-500M8.7, DTYMK, PABPC3, MIEN1, CTD-2073O6.1, TIMM23, GABPB2, POU5F1B, JPT1

Transcription factor: ZBTB3 (zinc finger and BTB domain containing 3)
